Gene list: klk3
Organism: Homo sapiens
Source: Harmonizome dataset GeneRIF Biological Term Annotations
Set type: biological term
Association: gene-biological term associations from literature-supported statements describing functions of genes
Measurement: association by literature curation
kallikrein-related peptidase 3. Kallikreins are a subgroup of serine proteases having diverse physiological functions. Growing evidence suggests that many kallikreins are implicated in carcinogenesis and some have potential as novel cancer and other disease biomarkers. This gene is one of the fifteen kallikrein subfamily members located in a cluster on chromosome 19. Its protein product is a protease present in seminal plasma. It is thought to function normally in the liquefaction of seminal coagulum, presumably by hydrolysis of the high molecular mass seminal vesicle protein. Serum level of this protein, called PSA in the clinical setting, is useful in the diagnosis and monitoring of prostatic carcinoma. Alternate splicing of this gene generates several transcript variants encoding different isoforms. [provided by RefSeq, Jul 2008] (NCBI Entrez Gene Database, 354)

Genes (5):
KLK2 AR KLK15 KLK3 MSMB
